# ITGAV

Organism: Homo sapiens
Source: Harmonizome dataset Pathway Commons Protein-Protein Interactions
Set type: interacting protein
Association: protein-protein associations from low-throughput or high-throughput protein-protein interaction data
Measurement: association by data aggregation

integrin, alpha V. This gene encodes a protein that is a member of the integrin superfamily. Integrins are heterodimeric integral membrane proteins composed of an alpha chain and a beta chain. This protein undergoes post-translational cleavage to yield disulfide-linked heavy and light chains that combine with multiple integrin beta chains to form different integrins. This protein has been shown to heterodimerize with beta 1, beta 3, beta 5, beta 6, and beta 8; the heterodimer of alpha v and beta 3 is the Vitronectin receptor. This protein interacts with several extracellular matrix proteins to mediate cell adhesion and may play a role in cell migration. It is proposed that this protein may regulate angiogenesis and cancer progression. Alternative splicing results in multiple transcript variants that encode different protein isoforms. Note that the integrin alpha 5 and integrin alpha V chains are produced by distinct genes. [provided by RefSeq, Jan 2015] (NCBI Entrez Gene Database, 3685)

Genes (659):
HNRNPK FUS RPL15 PPP1CA NDUFA5 RPL21 TOMM34 STT3B RPL35 PGAM5 HNRNPDL HLA-A RPL28 RHOA USP15 H2BC12L FARSB TGM2 SEC24C CLIC5 ATP5F1B ARHGEF10L GSN CCN1 CELF2
COL4A3 NUP210 RCC1 FAU GALE YWHAQ EIF3F AHNAK THY1 PAFAH1B2 TRAP1 KRT1 PLOD3 IWS1 PFKL A2M PCYOX1 YWHAZ BTD COL6A1 MYH10 HSPA13 NDUFA2 CLTA GBA1
GSTK1 NUP205 EIF3B ATP5F1C AUP1 CNN2 ONECUT1 FEN1 EIF3K EHD1 PIK3R1 CACYBP ALYREF ADAM9 P3H1 PHACTR4 CD9 MUC13 TPP1 EEF2 MCAT SLC2A14 NAT10 MAP4 DAB2
PA2G4 COL6A2 ECPAS EPB41 FSCN1 CTSD ERLIN2 COL6A3 DDX18 LRP1 CAPZB EIF4A1 F11R AP2M1 LDHA ADAM23 ATP5F1A RPS26 UBE2N NHP2 BAG2 VPS26A USP39 CCT4 FERMT3
KPNA2 ITGA6 CD47 P4HTM LDHB KRT3 FBXO6 ASAH1 COL1A1 IPO5 RPL13A UBC HEXA KPNB1 TK1 XRCC6 CLTB YES1 CBL PI4KB MYL4 STX4 NCEH1 LAMA5 LAMP1
LRBA RAB12 TUBB6 MMP2 TPR TFAM RAP1B PIGR KRT31 SNAP23 P4HA1 PFKP DIAPH1 SUPT5H SSBP1 PGK1 IPO4 ANXA2 SLC25A1 CCT2 PITPNA MYO1A SEC22B MRPS34 ADGRE5
RPL29 SRSF1 NPM1 PLOD2 PTK2B RPL27A MYL12B FYN MARCKS FOLR1 IGF2BP3 TGFB3 FLNA EDIL3 MOGS SNRPA VAPA IGF2R FCHO2 ANXA1 UBQLN2 SNRPB PSMD11 WASHC4 ANGPTL3
CLNS1A CALR MYH9 IGF1 AP2B1 CSNK2A1 NPC1 LGALS3BP RPL36 PLAUR RPS24 SNRPD3 COL2A1 L1CAM RAB6A RAB15 SF1 MPP1 ILF3 EIF5 MDH2 RPA2 DPP7 SNRPE PCNA
RAC1 SSB COL4A1 RBBP4 LGALS1 EIF3M RPN1 F2R ACOT13 CLTC CAPZA1 NECAP2 COL4A6 LCP1 CLPTM1 POLR1C COL5A2 IQGAP1 RPL5 COPB1 RALY H2BC11 SCARB2 PIP5K1B DTYMK
DDX6 PODXL2 ITGA5 PSMD13 TTC9C UBE2L3 ACP2 EZR SPTAN1 TPM3 GUSB PRPS2 PIP5K1C SLC25A11 RPS16 NOMO1 HNRNPF CD36 TTLL12 NDUFV2 SLC2A3 NUCLEOLIN GNS FLOT2 SEPTIN9
MAPK1 RPL31 CSF1 YWHAG YBX1 ITGA4 MDN1 MAPRE1 ARF6 THBS1 RPS23 H1-5 EFTUD2 PDGFRA NCBP1 ITGB8 SERPINA1 BZW2 YWHAB DLD SPTBN1 CDKN1B SRP14 RAB5C BPNT1
LAMC1 P2RY2 YWHAE PRDX3 KRT10 TLN1 RAB10 RPL7 PITPNB TUBB VASP GLRX3 UBQLN1 CRTAP YTHDF2 EPN1 TXNDC15 RPS10 MCAM LNPEP PLA2G15 SRSF3 BTN2A1 PXN LASP1
SNU13 NDUFS3 ADNP ACTN4 VWF PRKDC HADHA FLNB KDR RPLP2 ESYT2 SYK PKM IDI1 DHX15 MCM3 RAP2B CLN5 VEGFA ESYT1 CTNNA1 MMP14 ATP6AP1 SPP1 TGFB1
OLA1 GPA33 PTPRZ1 GLUD1 PSMB5 RNH1 TSPEAR SND1 PHB1 SAR1A UBE2M ECE1 MRPS6 C1QBP ITGA2 AP2A1 PLP1 ACLY CD276 RPL12 CD109 GLMP M6PR PELP1 RTCB
STON2 RPA1 MSN GAR1 NOP58 COL5A1 SRI ENO1 DNASE2 PRKCB CFL1 SEC61B STT3A DDX47 CRK ACACA BCAR1 PSAP CCT5 VPS28 HMGA1 PIGT RPS25 CAMK2G RHOB
PI4KA ALDH1B1 PDCD10 SLC3A2 CAP1 MCM6 CD63 SNRNP70 FN1 CBX3 NDUFA9 ADD1 RAB35 COLGALT1 SIAE PSMA2 RSU1 SIPA1 RPL6 RPL10A FGF2 RHOC PICALM FDFT1 PLPP3
H2AZ2 PLCB3 COL11A2 GTPBP4 PSMB1 QARS GNAI3 EPHA2 SCRIB ATP1A1 HMGB2 ITGB1 MCM2 SMAP2 PLXNB2 DIMT1 CDC42 AARS1 RBM12 MAP3K14 STXBP3 ARHGEF1 SEC23B PPT1 GAA
CNOT1 BAG6 IMPDH2 TREML2 SUMF1 GDI2 AZGP1 TMX3 PRPF19 DNM2 CDCP1 MRTO4 PRPF4 CST4 COL11A1 ATP6V1B2 MRPS28 SEL1L AKT1 RPL8 TOMM70 PPID SLC7A1 EPCAM HSP90AA1
BROX IGF2BP2 EMG1 HNRNPH2 FBN1 PIK3C2A RPS15 XPO1 PDHB FCER2 SSR1 CAND1 RPL24 LAMP2 CORO1C SET ZW10 EEF1B2 PAICS PIGS LSM12 APOBEC3C PSMA5 ADAM15 HSPA5
NCSTN PTTG1IP PPP2R1A RAB11B ITGB5 PDIA6 KANK2 TUBB4B VPS35 MYL12A HSPA1B CSNK2B CORO1B XRCC5 KRAS CSTA PSMG2 PAK4 ELAVL1 VPS37C PUF60 CPNE1 RAB7A FLNC HDAC1
IRS1 ABCF1 NUP155 SGSH TKT PDAP1 DHX30 RAB14 GSTO1 SYNGR2 ATP1B3 HSPG2 SEPTIN2 EPS15 RPL23A PPP2CA ST13 CSF1R MACF1 COL3A1 KIDINS220 PTGES3 PRMT5 EPB41L1 KRT2
MRPL13 SETD3 EIF5B AP1B1 SLC1A5 SRSF9 AIMP2 LRRC59 G6PD YWHAH LPCAT2 MYL6B DNAJB1 PHGDH MYL6 KARS1 RPS7 ALDOA RDX RCC2 COBLL1 KRT18 SRC PRMT1 DSG1
CLU PSMB2 NID1 EMC1 POFUT4 AGR2 FKBP9 RPL4 COL1A2 PLOD1 KRT5 CCN3 PSMG1 DDX1 IGF1R PIK3CA EIF2S3 SMCHD1 COMT FKBP10 ITGB6 EYS POLR2C BMP2K ARPC3
PSMB3 PTGES2 SDCBP ITGA3 ARL2 PSMC6 CLIC2 GART MRPS23 NAPA ILK PTK2 CD44 HYOU1 FLOT1 AKR1C1 ACTBL2 CPSF7 ARPC4 COL7A1 ACTR3 ITGB3 RAE1 SF3B1 TFRC
ERO1A SLC2A1 GMPS VCL RRAS COL4A5 TPBG H2AC1 STIP1 NAA15 RAC2 MAP3K1 MIF ANP32B COPE STOM SYNCRIP CPSF6 RUVBL2 PRDX6 AFDN SUB1 VTN ICAM4 PSMA6
AP2A2 BSG SF3A3 RTRAF VAV3 SUN2 APMAP CKAP5 PIP5K1A U2AF1 QKI COL4A4 RPL14 HMGB1 MAN2B1 ZYX PDLIM5 TARS1 PDCD5 DSTN RAB1A NAPG SCARB1 PIP ITGB4
GET3 NARS1 TUBB4A NACA EIF4H SHB PLEC PHKA2 MAPK3

Link: http://www.ncbi.nlm.nih.gov/gene/3685
